Organism: Homo sapiens
Source: Enrichr library Rare Diseases AutoRIF Gene Lists
Set type: genes associated with a disease
Resource: https://amp.pharm.mssm.edu/geneshot/

Genes (39):
SOX4, MOK, GFAP, POU4F2, TERT, REN, CD24, RFX3, PTPRS, NF1, TP53, MKI67, TEP1, DICER1, KDM5C, HOXD13, ATRX, OLIG2, ARID1A, PPID, OPN4, AFP, MGMT, FOXJ1, KRT18,
TTR, CRB3, NSF, PRAME, MST1, PTEN, RB1, RGS16, PTER, CRX, EGF, TSC1, IKZF3, SPDEF

Set: Pineal parenchymal tumors of intermediate differentiation
